# PMC7680901-Table 2.Xlsx-Both down-KIF1B

Organism: Homo sapiens
Source: Enrichr library Rummagene signatures
Set type: gene sets mined from supplementary tables of open-access papers
Resource: https://rummagene.com/

Labelled down (397):
MADD, HBP1, MYH9, NFKBIZ, LNPEP, ATRN, FAM13A, TPCN1, FBXL3, ISG15, STIM2, OTUD5, PPT1, PDPK1, CTSW, CD46, OAS2, S1PR4, TMOD4, PARP10, VOPP1, RAPGEF6, CDKN2AIP, GZMB, GLIS3,
HEATR5A, GBP2, ARHGEF11, CD247, ANKRD6, KAT6A, LAG3, NMB, MDFIC, KHNYN, SNRK, AKAP10, IL6R, KLF2, FRAT1, AIM2, XKRX, LEPROTL1, SCML4, ATP10A, ZCCHC18, OCEL1, LIPA, FYN, DGKA,
AVL9, ZNFX1, FBXO9, TBC1D10C, BIRC3, SMAP2, CAMK4, DOCK11, KIDINS220, RASA1, SERINC1, LSP1, TMTC2, GBP1, CMTM4, LAPTM5, GZMH, LMBR1L, ZC3H12D, PCF11, STK10, TMEM71, YPEL3, INPP5K, SYNRG,
TRAF1, INPP4B, GIMAP4, MYCBP2, ASB13, DENND1C, PPP1R13B, KIAA0040, CLEC2D, BMAL1, CREBL2, MCL1, EML5, SUSD6, PPFIBP2, PREX1, STXBP3, ARHGAP25, ITPKB, SNX27, ZBTB40, JAK1, RNPEPL1, HECA, SUN2,
GADD45B, FBXL14, THEMIS, ZBTB9, ZC3H12A, BBS9, LONP2, FCHO2, FOXP3, ATP2B1, NR1D1, KLRK1, CCDC88C, YPEL2, RGS14, PPTC7, IRF3, CERK, RASGRF2, CAST, TPRG1L, NFRKB, SFT2D2, DCAF5, SEMA4D,
GPRIN3, KLRC4, MINK1, ZBTB37, SARAF, PTPRC, SESN1, DGKD, KIFC2, SLCO3A1, PCGF5, TMEM87B, JMJD7-PLA2G4B, GPR68, KLRB1, SFXN3, CCR7, ZBTB4, SH3BGRL3, OAS1, BCL2, KCNA3, TIPARP, PLA2G4B, IPCEF1,
ZCCHC12, TNIP1, GPR52, PRKX, CCM2, VASP, GLG1, SYNE3, ST8SIA1, XYLT2, FAS, PDE4B, RSBN1, CD27, CD6, MAST3, ITK, ABTB1, EPB41, FAM78A, HS3ST3B1, HOOK1, CD8A, ITGAL, GIMAP6,
ELK3, SLFN12L, STX4, SLC9A9, TMEM43, AKR1E2, JAKMIP1, RGS2, HERPUD2, LFNG, PYGB, SPACDR, CAP1, SGMS1, CREBRF, DYRK2, ME1, SNX25, NLRC5, YTHDC1, TIPE2, TGFBR1, CYTIP, TMC6, KLF3,
PIM2, IFNGR1, STK4, NABP1, GIMAP5, CFLAR, KLRC4-KLRK1, MSS51, RASSF5, SDF2, ANTXR2, CDC14A, PTGIR, PDPK2P, MLLT3, RALGAPB, AGFG2, ST6GAL1, ADGRE5, SLC25A45, CDKN1B, PTCH1, DAPP1, SLFN12, UBE2B,
LIMD2, PRKY, GPR183, GALT, S100A10, RASGRP3, MYO1F, CISH, FOXP1, DHRS3, S1PR1, RSRP1, NPFF, PIP4K2A, RASSF2, STX2, PARP8, TMC8, ADGRE2, PLCL2, CORO1A, STK38, HIVEP2, RAB22A, CCNL2,
TMC4, RBL2, IL23R, IL18BP, TXK, STAT1, U2AF1L4, GLCCI1, IL16, IL21R, TGFBR3, CCSER2, DSTYK, STAT4, CD52, RORA, SFI1, PRKCD, MTSS1, DGCR2, BLTP1, IL7R, PNRC1, SAMD9L, CRLF3,
RASA3, TECPR1, TBXA2R, DDX60, PTBP3, TRAF3IP3, LEMD2, SAMHD1, SAFB2, TNFRSF25, CCL5, JAK3, CARD11, NDFIP1, ZNF276, GIMAP8, TMEM229B, SLC44A2, BCL11B, DGCR6L, PCSK7, GIMAP7, RALGAPA2, YY1AP1, TSPAN32,
MTMR14, AKAP13, IGFLR1, IL11RA, ZBP1, IL18R1, NCOA3, PHF1, ARHGEF1, TMEM64, TNIK, PSTPIP1, CSGALNACT1, RCAN3, KLRC1, KLRC2, ANKRD44, EXOC8, VIPR1, TTC13, LLGL2, SERPINB9, PCNX1, PHACTR2, PPP1R3B,
SH3GL1, TGFBR2, KLRD1, TP53I13, CTDSP2, BACH2, ZNF274, CHIC1, HAPSTR1, ANKRD12, MGAT5, KLHL28, ZNF740, PIK3R5, CXCR6, IRF9, RAMP1, SLC25A27, MGAT1, ZBTB7B, RHOF, LONRF3, AGTRAP, AMIGO2, ZBTB2,
SNAP23, CBX7, ITGB2, ORAI1, NR1D2, SHISA5, TMEM129, MAP3K3, ENTPD5, FAM184A, ARHGAP30, ZBTB49, LTB, ZNF467, TCP11L2, RNF145, OTUD1, ITGA6, ERRFI1, VPS54, TNFRSF14, TLE2, CYB561D1, BIN1, EEIG1,
RABGAP1L, FGD3, DCUN1D3, MTMR3, MON2, ATP8B2, ZNF169, DNAJC5, CD53, NKG7, DNAJB1, LIME1, SEC22C, FOXO4, MAML2, RASAL3, EIF4E3, DGCR6, GBP3, GON4L, PLAG1, ETS1

Study: PMC7680901
